GO term: DNA recombination
Species: Dictyostelium discoideum
Database: Gene Ontology annotations
Description: Any process in which a new genotype is formed by reassortment of genes resulting in gene combinations different from those that were present in the parents. In eukaryotes genetic recombination can occur by chromosome assortment, intrachromosomal recombination, or nonreciprocal interchromosomal recombination. Interchromosomal recombination occurs by crossing over. In bacteria it may occur by genetic transformation, conjugation, transduction, or F-duction.
Identifier: GO:0006310
Parent terms: is a DNA metabolic process
Child terms with annotated genes: recombinational repair (64); mitotic recombination (10); DNA transposition (22); intron homing (1); homologous recombination (24); DNA strand invasion (6)
Aspect: biological process
Evidence codes: IBA biological aspect of ancestor; IEA electronic annotation; ISS sequence or structural similarity

Genes annotated directly (1):
- rad50 (DNA recombination/repair protein): involved in, ISS

Genes annotated directly: involved in, IEA (60):
blm DDB_G0267178 DDB_G0267182 DDB_G0267188 DDB_G0267206 DDB_G0267210 DDB_G0267236 DDB_G0267240 DDB_G0267244 DDB_G0267248 DDB_G0267258 DDB_G0267294 DDB_G0267296 DDB_G0267304 DDB_G0267306 DDB_G0267322 DDB_G0267326 DDB_G0267342 DDB_G0267356 DDB_G0267362 DDB_G0268958 DDB_G0269406 DDB_G0270824 DDB_G0270954 DDB_G0271422
DDB_G0272384 DDB_G0272554 DDB_G0274645 DDB_G0274841 DDB_G0276645 DDB_G0278221 DDB_G0280521 DDB_G0281535 DDB_G0281991 DDB_G0282083 DDB_G0282355 DDB_G0283133 DDB_G0283733 DDB_G0284829 DDB_G0286503 DDB_G0287069 DDB_G0290955 DDB_G0291217 DDB_G0292272 DDB_G0292352 DDB_G0292954 DDB_G0294220 DDB_G0294236 DDB_G0294280 DDB_G0294288
DDB_G0294310 DDB_G0294332 ercc1 ku80 lig1 lig3 lig4 pif1 wrn xrcc4

Genes annotated directly: acts upstream of or within, ISS (4):
DDB_G0273139, DDB_G0273611, msh3, xrcc3

Genes annotated directly: involved in, IBA (4):
DDB_G0281151 exo1 repG top3

Further genes annotated to more specific terms (68):
gins4, recA, mus81, mre11, BRIP1, DDB_G0274901, rad54b, gins2, DDB_G0284139, DDB_G0287633, DDB_G0268092, DDB_G0279107, DDB_G0293624, msh2, rad54, DDB_G0284507, top2mt, mcm6, rfa1, mcm3, xrcc2, DDB_G0284175, DDB_G0285657, top2, DDB_G0276977,
hus1, DDB_G0277533, mnd1, smc5, DDB_G0270428, mcm8, DDB_G0276689, exdl2A, ercc4, hop2, mcm4, mcm7, DDB_G0270100, ai2a, DDB_G0284275, mcm2, smc6, cdc45, DDB_G0274275, polZ, DDB_G0283099, exdl2B, DDB_G0284387, DDB_G0285287, DDB_G0293300,
DDB_G0279111, DDB_G0284227, DDB_G0268216, DDB_G0289341, ppp4C, mcm5, DDB_G0287071, DDB_G0282151, mcm9, DDB_G0269498, DDB_G0274195, mgm101, msh5, DDB_G0279223, DDB_G0274351, DDB_G0293414, DDB_G0288725, DDB_G0279231
